GO term: negative regulation of adenylate cyclase-activating G protein-coupled receptor signaling pathway
Species: Caenorhabditis elegans
Database: Gene Ontology annotations
Description: Any process that stops, prevents or reduces the frequency, rate or extent of an adenylate cyclase-activating G protein-coupled receptor signaling pathway.
Identifier: GO:0106072
Synonyms: negative regulation of adenylate cyclase-activating G-protein coupled receptor signaling pathway
Parent terms: is a negative regulation of G protein-coupled receptor signaling pathway; is a regulation of adenylate cyclase-activating G protein-coupled receptor signaling pathway
Regulates: negatively regulates adenylate cyclase-activating G protein-coupled receptor signaling pathway
Aspect: biological process
Evidence codes: IGI genetic interaction

Genes annotated directly (1):
- pde-4 (Phosphodiesterase;putative 3',5'-cyclic-AMP phosphodiesterase pde-4): involved in, IGI with ric-8 PMID:16624912
